# Spondylocarpotarsal Synostosis Syndrome

Organism: Homo sapiens
Source: Harmonizome dataset DisGeNET Gene-Disease Associations
Set type: disease
Association: gene-disease associations curated from genetic association studies
Measurement: genetic association by data aggregation from genome-wide association and other genetic association studies

Genes (36):
- ADI1 (acireductone dioxygenase 1)
- TNNI2 (troponin I2, fast skeletal type)
- CXCL8 (C-X-C motif chemokine ligand 8)
- TNF (tumor necrosis factor)
- ICAM1 (intercellular adhesion molecule 1)
- ACTB (actin beta)
- NIPSNAP3B (nipsnap homolog 3B)
- SCT (secretin)
- CAT (catalase)
- PRKAR1A (protein kinase cAMP-dependent type I regulatory subunit alpha)
- CS (citrate synthase)
- ZNF664-RFLNA (ZNF664-RFLNA readthrough)
- RFLNA (refilin A)
- SPINK1 (serine peptidase inhibitor Kazal type 1)
- CTNNB1 (catenin beta 1)
- IL6 (interleukin 6)
- AIF1 (allograft inflammatory factor 1)
- VCAM1 (vascular cell adhesion molecule 1)
- TMEM175 (transmembrane protein 175)
- SERBP1 (SERPINE1 mRNA binding protein 1)
- MAP2K1 (mitogen-activated protein kinase kinase 1)
- CD59 (CD59 molecule (CD59 blood group))
- HBB (hemoglobin subunit beta)
- SERPINE1 (serpin family E member 1)
- NTF3 (neurotrophin 3)
- HBG2 (hemoglobin subunit gamma 2)
- CCND1 (cyclin D1)
- AFP (alpha fetoprotein)
- MYH3 (myosin heavy chain 3)
- IL10 (interleukin 10)
- INSRR (insulin receptor related receptor)
- FLNB (filamin B)
- APP (amyloid beta precursor protein)
- EXOC2 (exocyst complex component 2)
- TPM2 (tropomyosin 2)
- G6PD (glucose-6-phosphate dehydrogenase)

Link: https://www.disgenet.org/browser/0/1/0/C1848934
